PMC10363146-41598 2023 38681 MOESM1 ESM.pdf-477-ZNF883 ZNF883
Homo sapiens, Enrichr library Rummagene transcription factors

Study: PMC10363146
Set type: gene sets mined from supplementary tables of open-access papers
Resource: https://rummagene.com/

Genes (24):
DCLRE1B SOCS3 RPGR ARHGAP17 FKTN CD8A ADRA1A ZNF292 TINAGL1 DNAJA1 FAR2 SYT11 PNMA5 MYCT1 IQCB1 PPP2R2A TMC6 ADA RAB33A LAMP3 LRRC42 LAYN MYNN TOMM70
